Organism: Homo sapiens
Source: MSigDB 2026.2.Hs, GO biological process

Members (22):
ABCB6, CYBB, DAXX, HSF1, MT1A, MT1B, MT1DP, MT1E, MT1F, MT1G, MT1H, MT1HL1, MT1M, MT1X, MT2A, MT3, MT4, PPP5C, SLC11A1, SLC39A8, SOD1, SUMO1

Set: GOBP_CELLULAR_RESPONSE_TO_CADMIUM_ION
cellular response to cadmium ion
Exact source: GO:0071276
